# TFIID-class transcription factor complex binding

Organism: Drosophila melanogaster
Source: Gene Ontology annotations
Aspect: molecular function
Evidence codes: IPI physical interaction

Binding to a general RNA polymerase II transcription factor belonging to the TFIID complex, one of the factors involved in formation of the preinitiation complex (PIC) by RNA polymerase II.

Genes annotated directly (2):
- e(y)2 (enhancer of yellow 2): enables, IPI with Taf9 PMID:11438676; IPI with Tbp PMID:11438676; IPI with Taf10 PMID:11438676
- TfIIA-L (Transcription factor IIA L): enables, IPI with Taf4 PMID:8224849

Identifier: GO:0001094
Synonyms: TFIID-class transcription factor binding
Parent terms: is a RNA polymerase II general transcription initiation factor binding
